Organism: Homo sapiens
Source: Gene Ontology annotations
Aspect: biological process
Evidence codes: IEA electronic annotation; ISS sequence or structural similarity

Genes annotated directly (1):
- MESP1 (mesoderm posterior bHLH transcription factor 1): involved in, ISS; IEA

Further genes annotated to more specific terms (11):
- SMAD2 (SMAD family member 2)
- TAF10 (TATA-box binding protein associated factor 10)
- NODAL (nodal growth differentiation factor)
- FOXH1 (forkhead box H1)
- TBX20 (T-box transcription factor 20)
- DAND5 (DAN domain BMP antagonist family member 5)
- NOMO3 (NODAL modulator 3)
- NCLN (nicalin)
- SMO (smoothened, frizzled class receptor)
- CITED2 (Cbp/p300 interacting transactivator with ED-rich tail 2)
- SHH (sonic hedgehog signaling molecule)

GO term: lateral mesoderm development
The process whose specific outcome is the progression of the lateral mesoderm over time, from its formation to the mature structure.
Identifier: GO:0048368
Synonyms: lateral plate mesoderm development
Parent terms: is a mesoderm development; is a mesenchyme development
Child terms with annotated genes: determination of left/right asymmetry in lateral mesoderm (9); lateral mesoderm morphogenesis (2)
